Gene list: SLITRK1
Species: Homo sapiens
Database: Harmonizome dataset Pathway Commons Protein-Protein Interactions
Description: SLIT and NTRK-like family, member 1. This gene encodes a member of the SLITRK protein family. Members of this family are integral membrane proteins that are characterized by two N-terminal leucine-rich repeat (LRR) domains and a C-terminal region that shares homology with trk neurotrophin receptors. However, the protein encoded by this gene lacks the region of homology to neurotrophin receptors. This protein is thought to be involved in neurite outgrowth. Mutations in this gene may be associated with Tourette syndrome. Alternative splicing results in multiple transcript variants. [provided by RefSeq, Jul 2013] (NCBI Entrez Gene Database, 114798)
Link: http://www.ncbi.nlm.nih.gov/gene/114798
Set type: interacting protein
Association: protein-protein associations from low-throughput or high-throughput protein-protein interaction data
Measurement: association by data aggregation

Genes (2):
CSNK2A1 YWHAB
